ZNF75A (zinc finger protein 75A)
Homo sapiens, TransmiR v3, ChIP-seq

Level 1: binding at a predicted promoter (3):
hsa-mir-1200, hsa-mir-12136, hsa-mir-6846
